# persistent Mullerian duct syndrome

Organism: Drosophila melanogaster
Source: Alliance of Genome Resources disease annotations
Evidence codes: IEA electronic annotation

A pseudohermaphroditism that is characterized by the persistence of Mullerian duct derivatives (i.e. uterus, cervix, fallopian tubes and upper two thirds of vagina) in a phenotypically and karyotypically male.

Associated genes (1):
- wit (wishful thinking): implicated via orthology, IEA based on AMHR2 (Hsa), Amhr2 (Mmu)

Identifier: DOID:0050791
Synonyms: AMHR2-related condition; FEMALE GENITAL DUCTS IN OTHERWISE NORMAL MALE; hernia uteri inguinale; Persistent M?llerian Duct Syndrome; persistent Muellerian duct syndrome; persistent mullerian duct syndrome, types 1 and 2
Parent terms: is a reproductive system disease; is a syndrome; is a pseudohermaphroditism; is a 46, XY Disorders of Sex Development
